Coronary Stenosis
Homo sapiens, Comparative Toxicogenomics Database

Identifier: MESH:D023921

Marker or mechanism genes (4):
- PRKCE (protein kinase C epsilon): PMID 16782078
- HRH2 (histamine receptor H2): PMID 12721106
- NPPA (natriuretic peptide A): PMID 12721106
- MYH7 (myosin heavy chain 7): PMID 12721106
